# Severe Acute Respiratory Syndrome

Organism: Homo sapiens
Source: Harmonizome dataset HuGE Navigator Gene-Phenotype Associations
Set type: phenotype
Association: gene-phenotype associations by automated GWAS curation
Measurement: genetic association by text-mining

A viral infectious disease that results_in infection located_in respiratory tract, has_material_basis_in SARS coronavirus (SARS-CoV), which is transmitted_by droplet spread of respiratory secretions, transmitted_by ingestion of contaminated food, or transmitted_by fomites. The infection has_symptom fever, has_symptom headache, has_symptom body aches, has_symptom dry cough, and has_symptom hypoxia. (Human Disease Ontology, DOID_2945)

Genes (41):
- ACE (angiotensin I converting enzyme)
- AHSG (alpha 2-HS glycoprotein)
- CCL2 (C-C motif chemokine ligand 2)
- CCL5 (C-C motif chemokine ligand 5)
- CD14 (CD14 molecule)
- CD209 (CD209 molecule)
- CLEC4G (C-type lectin domain family 4 member G)
- CLEC4M (C-type lectin domain family 4 member M)
- CXCL10 (C-X-C motif chemokine ligand 10)
- CXCL5 (C-X-C motif chemokine ligand 5)
- CXCL9 (C-X-C motif chemokine ligand 9)
- CYP4F3 (cytochrome P450 family 4 subfamily F member 3)
- F2 (coagulation factor II, thrombin)
- F5 (coagulation factor V)
- FCER2 (Fc epsilon receptor II)
- FCGR2A (Fc gamma receptor IIa)
- FGL2 (fibrinogen like 2)
- HLA-A (major histocompatibility complex, class I, A)
- HLA-B (major histocompatibility complex, class I, B)
- HLA-C (major histocompatibility complex, class I, C)
- HLA-DQA1 (major histocompatibility complex, class II, DQ alpha 1)
- HLA-DRB1 (major histocompatibility complex, class II, DR beta 1)
- HMOX1 (heme oxygenase 1)
- ICAM3 (intercellular adhesion molecule 3)
- IFNA1 (interferon alpha 1)
- IFNB1 (interferon beta 1)
- IFNG (interferon gamma)
- IL10 (interleukin 10)
- IL12B (interleukin 12B)
- IL12RB1 (interleukin 12 receptor subunit beta 1)
- IL1A (interleukin 1 alpha)
- IL1B (interleukin 1 beta)
- IL4 (interleukin 4)
- IL6 (interleukin 6)
- MASP2 (MBL associated serine protease 2)
- MBL2 (mannose binding lectin 2)
- MX1 (MX dynamin like GTPase 1)
- NOS3 (nitric oxide synthase 3)
- OAS1 (2'-5'-oligoadenylate synthetase 1)
- SERPINE1 (serpin family E member 1)
- TNF (tumor necrosis factor)
